Organism: Rattus norvegicus
Source: Gene Ontology annotations
Aspect: biological process
Evidence codes: ISO sequence orthology

Genes annotated directly (1):
- Fgfr2 (fibroblast growth factor receptor 2): involved in, ISO

GO term: fibroblast growth factor receptor signaling pathway involved in negative regulation of apoptotic process in bone marrow cell
The series of molecular signals generated as a consequence of a fibroblast growth factor receptor binding to one of its physiological ligands, which stops, prevents, or reduces the frequency, rate or extent of the occurrence or rate of cell death by apoptotic process in the bone marrow.
Identifier: GO:0035602
Synonyms: FGF receptor signaling pathway involved in negative regulation of apoptosis in bone marrow; FGFR signaling pathway involved in negative regulation of apoptosis in bone marrow; fibroblast growth factor receptor signaling pathway involved in negative regulation of apoptotic process in bone marrow; fibroblast growth factor receptor signalling pathway involved in negative regulation of apoptotic process in bone marrow
Parent terms: is a fibroblast growth factor receptor signaling pathway; part of negative regulation of apoptotic process in bone marrow cell
